# cystic fibrosis

Organism: Rattus norvegicus
Source: Rat Genome Database disease ontology annotations
Evidence codes: IDA direct assay; IEP expression pattern; IMP mutant phenotype; ISO sequence orthology; ISS sequence or structural similarity

A syndrome that is characterized by the buildup of thick, sticky mucus that can damage many organs.

Genes annotated directly (111):
- Sftpb (surfactant protein B): ISO PMID:17507829
- Hbb-b1 (hemoglobin, beta adult major chain): ISO PMID:1841815
- Ccr3 (C-C motif chemokine receptor 3): ISO PMID:19017998
- Hmox1 (heme oxygenase 1): ISO PMID:15184199
- Muc5ac (mucin 5AC, oligomeric mucus/gel-forming): ISO PMID:17255563
- Hfe (homeostatic iron regulator): ISO from ClinVar PMID:11358905 | severity, ISO PMID:30291871
- Edn1 (endothelin 1): ISO PMID:10445603
- Pik3cg (phosphatidylinositol-4,5-bisphosphate 3-kinase, catalytic subunit gamma): ISO from ClinVar PMID:25741868
- Eng (endoglin): ISO from CTD PMID:30806029
- Adrb2 (adrenoceptor beta 2): ISO PMID:17502834; ISO PMID:20203292
- Cd40lg (CD40 ligand): ISO PMID:15102009
- Il1rn (interleukin 1 receptor antagonist): ISO PMID:10515411; ISO PMID:12547728
- Cyp1a1 (cytochrome P450, family 1, subfamily a, polypeptide 1): severity, ISO PMID:14593914
- Cftr<em1Sage>: IMP PMID:24608905
- Slc6a14 (solute carrier family 6 member 14): ISO PMID:29635781; ISO PMID:36751320 | onset, ISO PMID:28756021 | severity, ISO PMID:35372502
- Ccl4 (C-C motif chemokine ligand 4): ISO PMID:19386685; ISO PMID:20575639
- Il9 (interleukin 9): ISO PMID:12782818
- Hspa1a (heat shock protein family A (Hsp70) member 1A): severity, ISO PMID:21993476
- Ccl17 (C-C motif chemokine ligand 17): ISO PMID:18026571
- Clca1 (chloride channel accessory 1): ISO PMID:15218996
- Gstt1 (glutathione S-transferase theta 1): severity, ISO PMID:23758905; ISO PMID:24593045
- Ptx3 (pentraxin 3): susceptibility, ISO PMID:20927127
- Prss1 (serine protease 1): IEP PMID:8625754
- Muc2 (mucin 2, oligomeric mucus/gel-forming): ISO PMID:9155717
- Mpo (myeloperoxidase): ISO PMID:20954832 | severity, ISO PMID:16883063
- Il1b (interleukin 1 beta): ISO PMID:10515411 | severity, ISO PMID:19431193
- Sftpa1 (surfactant protein A1): ISO PMID:15271694
- Ins2 (insulin 2): ISO PMID:9252906
- Il1a (interleukin 1 alpha): severity, ISO PMID:8333775
- Ager (advanced glycosylation end product-specific receptor): ISO PMID:24127697 | severity, ISO PMID:21993476
- Tnfrsf1a (TNF receptor superfamily member 1A): ISO from CTD PMID:16463024 | severity, ISO PMID:16463024
- Cpa1 (carboxypeptidase A1): ISO from ClinVar PMID:23955596
- Fas (Fas cell surface death receptor): severity, ISO PMID:18685642
- Tlr5 (toll-like receptor 5): ISO PMID:18684966 | resistance, ISO PMID:21068401
- Gclc (glutamate-cysteine ligase, catalytic subunit): ISO PMID:16690975
- Lep (leptin): severity, ISO PMID:18353734
- Gc (vitamin D binding protein): ISO PMID:6793502
- Ndufs1 (NADH:ubiquinone oxidoreductase core subunit S1): ISO PMID:21518732
- Il9r (interleukin 9 receptor): ISO PMID:12782818
- Defb4 (defensin beta 4): ISO PMID:9843998
- Adrb1 (adrenoceptor beta 1): ISO PMID:20203292
- Havcr2 (hepatitis A virus cellular receptor 2): ISO PMID:21263071
- Scnn1b (sodium channel epithelial 1 subunit beta): ISO from CTD PMID:16207733; ISS from MouseDO
- Mmp9 (matrix metallopeptidase 9): ISO PMID:17526676; ISO PMID:25545245
- Cftr (CF transmembrane conductance regulator): IMP PMID:24608905; IMP PMID:31942562; ISO from OMIM; 61 more | disease progression, ISO PMID:17099022 | onset, ISO PMID:28756021 | severity, ISO PMID:11732487; ISO PMID:1283149; ISO PMID:1284535; 4 more
- Il6 (interleukin 6): ISO PMID:16403491; ISO PMID:20438838
- Muc5b (mucin 5B, oligomeric mucus/gel-forming): ISO PMID:11845304; ISO PMID:17255563
- Igfbp3 (insulin-like growth factor binding protein 3): ISO PMID:15310308
- Nos2 (nitric oxide synthase 2): ISO PMID:16517573
- Scnn1a (sodium channel epithelial 1 subunit alpha): ISO from CTD PMID:15077107 | severity, ISO PMID:16463024
- Hspd1 (heat shock protein family D (Hsp60) member 1): ISO PMID:8255671
- Gstm5 (glutathione S-transferase, mu 5): ISO PMID:15115915
- Plg (plasminogen): ISO from ClinVar
- C1qb (complement C1q B chain): ISO from ClinVar PMID:25741868
- Igf1 (insulin-like growth factor 1): ISO PMID:22461702
- Il13 (interleukin 13): ISO PMID:15463872
- Cxcl9 (C-X-C motif chemokine ligand 9): ISO PMID:19597126
- Nos3 (nitric oxide synthase 3): ISO PMID:12406848
- Adrb3 (adrenoceptor beta 3): ISO PMID:20203292
- Il17a (interleukin 17A): ISO PMID:19342416; ISO PMID:21109552
- Cftr<em1Ang>: IMP PMID:31942562
- Cd14 (CD14 molecule): ISO PMID:20302606 | susceptibility, ISO PMID:19466271
- Ppara (peroxisome proliferator activated receptor alpha): ISO PMID:16875506
- Ptgdr2 (prostaglandin D2 receptor 2): ISO PMID:18334635
- Gstp1 (glutathione S-transferase pi 1): ISO from GAD PMID:15118671
- Sftpc (surfactant protein C): ISO PMID:15271694
- Ptgs2 (prostaglandin-endoperoxide synthase 2): ISO PMID:18711055; ISO PMID:20720307
- Timp1 (TIMP metallopeptidase inhibitor 1): ISO PMID:25545245
- Serpina3n (serpin family A member 3N): severity, ISO PMID:11120905
- Chd7 (chromodomain helicase DNA binding protein 7): ISO from ClinVar PMID:16169932
- Csf3r (colony stimulating factor 3 receptor): ISO PMID:19293384
- Cxcl1 (C-X-C motif chemokine ligand 1): ISO PMID:19597126
- Hspa1b (heat shock protein family A (Hsp70) member 1B): ISO PMID:21993476
- Ccl2 (C-C motif chemokine ligand 2): ISO PMID:20438838
- Slc9a3 (solute carrier family 9 member A3): ISO PMID:29635781
- Il18bp (interleukin 18 binding protein): ISO PMID:20026745
- Fcgr2a (Fc gamma receptor 2A): ISO from CTD; ISO from ClinVar PMID:25741868 | susceptibility, ISO from OMIM
- Mif (macrophage migration inhibitory factor): severity, ISO PMID:16179637
- Gstm3 (glutathione S-transferase mu 3): ISO PMID:15115915
- Ctss (cathepsin S): ISO PMID:26185365
- Serpina1 (serpin family A member 1): ISO from ClinVar PMID:10194472
- Lta (lymphotoxin alpha): severity, ISO PMID:21993476
- Irf1 (interferon regulatory factor 1): ISO PMID:10930443
- RT1-M3-1 (RT1 class Ib, locus M3, gene 1): ISO PMID:20044437
- Gstm1 (glutathione S-transferase mu 1): ISO PMID:24593045 | severity, ISO PMID:10195071; ISO PMID:23758905
- Il18 (interleukin 18): ISO PMID:20026745
- Nos1 (nitric oxide synthase 1): ISO PMID:11890749 | disease progression, ISO PMID:14760158
- Chit1 (chitinase 1): ISO PMID:27056270
- Sftpd (surfactant protein D): ISO PMID:18211966
- Muc1 (mucin 1, cell surface associated): ISO PMID:19960788
- Cxcr3 (C-X-C motif chemokine receptor 3): ISO PMID:19017998
- Bglap (bone gamma-carboxyglutamate protein): ISO PMID:16622660
- Dctn4 (dynactin subunit 4): ISO from CTD PMID:22772370
- Tlr4 (toll-like receptor 4): ISO PMID:20717938 | severity, ISO PMID:20522639
- Mbl2 (mannose binding lectin 2): ISO from ClinVar PMID:10071515 | severity, ISO PMID:10449435; ISO PMID:16879250
- Tsc2 (TSC complex subunit 2): ISO from ClinVar PMID:25741868
- Ccl11 (C-C motif chemokine ligand 11): ISO PMID:17999785
- Mir155 (microRNA 155): ISO PMID:27689251
- Akp3 (alkaline phosphatase 3, intestine, not Mn requiring): ISO PMID:21970994
- Tlr9 (toll-like receptor 9): ISO PMID:20837493
- Plekhg6 (pleckstrin homology and RhoGEF domain containing G6): severity, ISO PMID:16463024
- Faslg (Fas ligand): ISO PMID:10567629
- Cftr<em2Ang>: IMP PMID:31942562
- Clcn2 (chloride voltage-gated channel 2): IDA PMID:8811102
- C5 (complement C5): severity, ISO PMID:3540828
- Muc6 (mucin 6, oligomeric mucus/gel-forming): ISO PMID:20309575
- Tgfb1 (transforming growth factor, beta 1): ISO from CTD; ISO from OMIM; ISO PMID:19830844; 1 more
- Tnf (tumor necrosis factor): ISO PMID:7537567 | severity, ISO PMID:21993476
- Defb5 (defensin beta 5): ISO PMID:9843998
- Cxcl3 (C-X-C motif chemokine ligand 3): ISO PMID:19597126
- Scnn1g (sodium channel epithelial 1 subunit gamma): ISO from CTD PMID:16463024

Shown not to apply (3):
- Gstt1 : no association, ISO PMID:20140303; ISO PMID:22407040
- Cftr : no association, ISO PMID:19880712
- Gstm1 : no association, ISO PMID:20140303; ISO PMID:22407040

Identifier: DOID:1485
Synonyms: CF; CFM1; cystic fibrosis of pancreas; fibrocystic disease of pancreas; mucoviscidosis; pancreas fibrocystic disease
Parent terms: is a autosomal recessive disease; is a syndrome; is a pancreas disease; is a intestinal obstruction; is a lung disease; is a Infant, Newborn, Diseases
